Organism: Homo sapiens
Source: Rat Genome Database disease ontology annotations
Evidence codes: IAGP association of genotype and phenotype

Genes annotated directly (1):
- CTLA4 (cytotoxic T-lymphocyte associated protein 4): IAGP from ClinVar PMID:25741868

Disease: Autoimmune Hypothyroidism
Identifier: DOID:9004236
Parent terms: part of Hashimoto Disease
